granular vesicle
Rattus norvegicus, Gene Ontology annotations

A cytoplasmic membrane-bounded vesicle of varying size, but usually larger than 45 nm, with an electron dense granular core, found in noradrenergic and peptidergic cells.

Identifier: GO:1990005
Parent terms: is a cytoplasmic vesicle
Child terms with annotated genes: neurosecretory vesicle (1)
Aspect: cellular component
Evidence codes: IDA direct assay; ISO sequence orthology

Genes annotated directly (1):
- Azin2 (antizyme inhibitor 2): located in, IDA PMID:19718454; ISO

Further genes annotated to more specific terms (1):
- Gnrh1 (gonadotropin releasing hormone 1)
